prostate cancer (part 1 of 2)
Homo sapiens, Rat Genome Database disease ontology annotations

A male reproductive organ cancer that is located in the prostate.

Identifier: DOID:10283
Synonyms: cancer of prostate; cancer of the prostate; malignant tumor of prostate; malignant tumor of the prostate; prostate cancers; prostatic cancer
Parent terms: is a male reproductive organ cancer; is a Prostatic Neoplasms
Child terms with annotated genes: prostate carcinoma (146); prostate malignant phyllodes tumor (1); Prostate Cancer, Somatic (5); Prostate Cancer/Brain Cancer Susceptibility (1); Familial Prostate Cancer (642)
Further genes annotated only to more specific terms: 678
Evidence codes: HEP high-throughput expression pattern; IAGP association of genotype and phenotype; IDA direct assay; IEP expression pattern; IGI genetic interaction; IMP mutant phenotype; ISO sequence orthology; ISS sequence or structural similarity

Genes annotated directly (682):
- ABCA3: IAGP from ClinVar; IAGP from ClinVar PMID:23265383
- ABCC4: IAGP from ClinVar; IAGP from ClinVar PMID:23265383
- ABCC6: IAGP from ClinVar PMID:10954200; IAGP from ClinVar PMID:15459974
- ABCE1: IAGP from ClinVar; IAGP from ClinVar PMID:23265383
- ABCF3: IAGP from ClinVar; IAGP from ClinVar PMID:23265383
- ABCG4: IAGP from ClinVar; IAGP from ClinVar PMID:23265383
- ACP3: IEP PMID:16024648; ISS from MouseDO | disease progression, IDA PMID:17991541
- ACRV1: IAGP from ClinVar PMID:23265383
- ACSL3 (acyl-CoA synthetase long chain family member 3): disease progression, IEP PMID:27270436 | treatment, IMP PMID:27270436
- ADAMTS3 (ADAM metallopeptidase with thrombospondin type 1 motif 3): IAGP from ClinVar; IAGP from ClinVar PMID:23265383
- ADAT1: IAGP from ClinVar; IAGP from ClinVar PMID:23265383
- ADRM1: IAGP from ClinVar; IAGP from ClinVar PMID:23265383
- ADSL: severity, IEP PMID:3690833
- AFP: IEP PMID:17932343
- AGAP2: IEP PMID:19176382; IMP PMID:19176382
- AGBL4: IAGP from ClinVar PMID:23265383
- AGER: IEP PMID:15666359
- AGPAT2: IAGP from ClinVar; IAGP from ClinVar PMID:23265383
- AIFM1: IAGP from ClinVar PMID:23265383
- AKAP1: IAGP from ClinVar; IAGP from ClinVar PMID:23265383
- AKR1C3: IAGP from ClinVar; IAGP from ClinVar PMID:23265383 | disease progression, IEP PMID:24571686
- AKT1: severity, IAGP PMID:21430300
- AKT2: IAGP PMID:22815832
- AKT3: severity, IAGP PMID:22546513
- ALDH5A1: IAGP from ClinVar; IAGP from ClinVar PMID:23265383
- ALOX12: disease progression, IEP PMID:7624992
- AMD1: IEP PMID:30397274
- ANG: IMP PMID:11948474; IMP PMID:19276260
- ANO9: IAGP from ClinVar; IAGP from ClinVar PMID:23265383
- ANXA7: IEP PMID:17708571
- AP3B1: IAGP from ClinVar PMID:23265383; IAGP from ClinVar PMID:28492532
- APC (APC regulator of Wnt signaling pathway): ISS from MouseDO | disease progression, IGI PMID:16322291
- AR: IAGP from ClinVar; IAGP from ClinVar PMID:10571951; IAGP from ClinVar PMID:10946887; 5 more | treatment, IDA PMID:17049844; ISO PMID:17049844
- ARAP3: IAGP from ClinVar; IAGP from ClinVar PMID:23265383
- ARFGEF1-DT: IAGP from ClinVar PMID:23265383
- ARHGAP20: IAGP from ClinVar; IAGP from ClinVar PMID:23265383
- ARHGAP44-AS1: IAGP from ClinVar PMID:23265383
- ARHGEF15: IAGP from ClinVar PMID:23265383; IAGP from ClinVar PMID:28492532
- ARHGEF25: IAGP from ClinVar; IAGP from ClinVar PMID:23265383
- ARMC12: IAGP from ClinVar; IAGP from ClinVar PMID:23265383
- ARPP21: IAGP from ClinVar; IAGP from ClinVar PMID:23265383
- ASIC2: IAGP from ClinVar; IAGP from ClinVar PMID:23265383
- ASPRV1 (aspartic peptidase retroviral like 1): IAGP from ClinVar; IAGP from ClinVar PMID:23265383
- ATF3: disease progression, IEP PMID:26522727; ISO PMID:26522727 | treatment, IEP PMID:26944919
- ATG13: IAGP from ClinVar; IAGP from ClinVar PMID:23265383
- ATM: IAGP from ClinVar PMID:10397742; IAGP from ClinVar PMID:11606401; IAGP from ClinVar PMID:23807571; 1 more
- ATP1A1 (ATPase Na+/K+ transporting subunit alpha 1): IAGP from ClinVar; IAGP from ClinVar PMID:23265383
- ATP2B4: IAGP from ClinVar; IAGP from ClinVar PMID:23265383
- ATP6V0A1: IAGP from ClinVar; IAGP from ClinVar PMID:23265383
- AZGP1: IEP PMID:11309332
- B3GALT1: IAGP from ClinVar PMID:23265383
- B3GALT1-AS1: IAGP from ClinVar PMID:23265383
- BABAM2 (BRISC and BRCA1 A complex member 2): IAGP from ClinVar; IAGP from ClinVar PMID:23265383
- BAG1 (BAG cochaperone 1): IAGP PMID:17503439
- BAX: IEP PMID:17575222; IEP PMID:18444130
- BCL2: IDA PMID:16984224; IMP PMID:18084610 | disease progression, IEP PMID:17850375
- BEND5: IAGP from ClinVar PMID:23265383
- BGLAP: IDA PMID:12565780
- BICRAL: IAGP from ClinVar; IAGP from ClinVar PMID:23265383
- BIK: IMP PMID:14633680
- BIRC5: IMP PMID:17804712 | severity, IEP PMID:18336887
- BLTP2: IAGP from ClinVar; IAGP from ClinVar PMID:23265383
- BMP2: disease progression, IEP PMID:15042598 | susceptibility, IAGP PMID:17656261
- BMP6: IEP PMID:18072288
- BMP7 (bone morphogenetic protein 7): IEP PMID:15861517 | susceptibility, IAGP PMID:17656261
- BNIP5: IAGP from ClinVar; IAGP from ClinVar PMID:23265383
- BRCA1: IMP PMID:17384678 | severity, IAGP PMID:18182994
- BRCA2: IAGP from OMIM; IAGP from ClinVar PMID:10874312; IAGP from ClinVar PMID:11802209; 15 more | disease progression, IAGP PMID:18182994
- BRF2: IAGP from ClinVar PMID:23265383; IAGP from ClinVar PMID:25741868
- BTBD16: IAGP from ClinVar; IAGP from ClinVar PMID:23265383
- C3AR1: IAGP from ClinVar; IAGP from ClinVar PMID:23265383
- C5: IAGP from ClinVar; IAGP from ClinVar PMID:23265383
- C8orf44-SGK3: IAGP from ClinVar PMID:23265383
- CABIN1: IAGP from ClinVar; IAGP from ClinVar PMID:23265383
- CACNA1D: IAGP from ClinVar; IAGP from ClinVar PMID:23265383
- CADM1: IDA PMID:12079507
- CADM3: IAGP from ClinVar; IAGP from ClinVar PMID:23265383
- CADPS: IAGP from ClinVar; IAGP from ClinVar PMID:23265383
- CAMK2N1 (calcium/calmodulin dependent protein kinase II inhibitor 1): IEP PMID:25003983 | disease progression, IEP PMID:31762801
- CAND1: IAGP from ClinVar; IAGP from ClinVar PMID:23265383
- CAPN6: IAGP from ClinVar; IAGP from ClinVar PMID:23265383
- CASK: IAGP from ClinVar PMID:23265383
- CASP1: IEP PMID:11221855
- CASP3: IEP PMID:18253123
- CASR: IAGP from ClinVar PMID:28492532
- CAV1: IDA PMID:11170154; IEP PMID:14506154 | disease progression, IAGP PMID:15948133
- CBX1: IEP PMID:18436254
- CBX3: IEP PMID:18436254
- CBX5: IEP PMID:18436254
- CBX7: IAGP from ClinVar; IAGP from ClinVar PMID:23265383
- CBY1: IAGP from ClinVar; IAGP from ClinVar PMID:23265383
- CCDC171: IAGP from ClinVar; IAGP from ClinVar PMID:23265383
- CCNA1: disease progression, IMP PMID:18612129
- CCNB1: IDA PMID:18006855
- CCND1: ISO PMID:17908994
- CCND2: IDA PMID:17016690 | disease progression, IGI PMID:16322291
- CCND3: disease progression, IEP PMID:18317945
- CCNO-DT: IAGP from ClinVar PMID:23265383
- CD244: IAGP from ClinVar; IAGP from ClinVar PMID:23265383
- CD2AP: IAGP from ClinVar PMID:28492532
- CD44: disease progression, IDA PMID:17998819
- CD55: IDA PMID:18288643; IMP PMID:16533428
- CD82 (CD82 molecule): disease progression, IEP PMID:12497033
- CDC25A: IDA PMID:18974148
- CDC25B: IEP PMID:12569365
- CDC25C: IDA PMID:12896904; IDA PMID:16000564; IDA PMID:17460776; 1 more
- CDH1: IAGP from ClinVar PMID:11747475; IAGP from ClinVar PMID:15235021; IAGP from ClinVar PMID:15322508; 4 more | disease progression, IEP PMID:18056176 | susceptibility, IAGP PMID:17656222
- CDH13: disease progression, IDA PMID:18387661
- CDH3: IAGP from ClinVar PMID:23265383; IAGP from ClinVar PMID:28492532
- CDK13: IEP PMID:33390186
- CDK2: IMP PMID:16648554
- CDK4 (cyclin dependent kinase 4): IMP PMID:16648554
- CDKN1A (cyclin dependent kinase inhibitor 1A): IEP PMID:18237448
- CDKN2A: IDA PMID:16483154 | disease progression, IEP PMID:16799475
- CDKN2AIP: IAGP from ClinVar; IAGP from ClinVar PMID:23265383
- CDKN2B: disease progression, IEP PMID:16799475
- CERS3: IAGP from ClinVar; IAGP from ClinVar PMID:23265383
- CFAP43: IAGP from ClinVar; IAGP from ClinVar PMID:23265383
- CFAP65: IAGP from ClinVar; IAGP from ClinVar PMID:23265383
- CHAC1: IAGP from ClinVar; IAGP from ClinVar PMID:23265383
- CHAF1B: IAGP from ClinVar; IAGP from ClinVar PMID:23265383 | disease progression, IEP PMID:19309489
- CHD1: IAGP PMID:22179824
- CHEK1: IAGP from ClinVar PMID:23265383
- CHEK2: IAGP from OMIM; IAGP from ClinVar PMID:10617473; IAGP from ClinVar PMID:11719428; 12 more | susceptibility, IAGP PMID:17085682
- CHGA: susceptibility, IAGP PMID:20663522
- CHGB: IAGP from ClinVar; IAGP from ClinVar PMID:23265383
- CHUK: IDA PMID:26435478
- CKAP5: IAGP from ClinVar; IAGP from ClinVar PMID:23265383
- CLPTM1L: IAGP from ClinVar; IAGP from ClinVar PMID:23265383
- CNTFR: IAGP from ClinVar; IAGP from ClinVar PMID:23265383
- COG1: IAGP from ClinVar; IAGP from ClinVar PMID:23265383
- COL1A1: IAGP from ClinVar PMID:17206620
- COL5A1: IAGP from ClinVar; IAGP from ClinVar PMID:23265383
- COMT: disease progression, IAGP PMID:16126332 | susceptibility, IAGP PMID:16492910
- COPS6: IAGP from ClinVar; IAGP from ClinVar PMID:23265383
- CORIN: IAGP from ClinVar; IAGP from ClinVar PMID:23265383
- CPA6: IAGP from ClinVar PMID:23265383
- CPSF7: IAGP from ClinVar; IAGP from ClinVar PMID:23265383
- CRTC3: IAGP from ClinVar PMID:23265383
- CRTC3-AS1: IAGP from ClinVar PMID:23265383
- CRX: IAGP from ClinVar; IAGP from ClinVar PMID:23265383
- CSMD2 (CUB and Sushi multiple domains 2): IAGP from ClinVar; IAGP from ClinVar PMID:23265383
- CTNNA1: disease progression, IEP PMID:16334164; IEP PMID:17639504
- CTNNB1: IAGP from ClinVar PMID:23265383; IEP PMID:27067790; ISS from MouseDO
- CTRB1: IAGP from ClinVar; IAGP from ClinVar PMID:23265383
- CTSE: IAGP from ClinVar; IAGP from ClinVar PMID:23265383
- CXCL12: ameliorates, IEP PMID:30537000
- CXCR4: ameliorates, IMP PMID:30537000
- CYP17A1 (cytochrome P450 family 17 subfamily A member 1): IMP PMID:18645193
- CYP1A1: IAGP PMID:12949934
- CYSLTR1: IAGP from ClinVar; IAGP from ClinVar PMID:23265383
- DAB2IP: treatment, IMP PMID:25015118
- DAXX: disease progression, IEP PMID:23642739
- DCHS2 (dachsous cadherin-related 2): IAGP from ClinVar; IAGP from ClinVar PMID:23265383
- DEAF1: IAGP from ClinVar PMID:23265383; IAGP from ClinVar PMID:28492532
- DGAT2L6 (diacylglycerol O-acyltransferase 2 like 6): IAGP from ClinVar; IAGP from ClinVar PMID:23265383
- DGCR6L: IAGP from ClinVar; IAGP from ClinVar PMID:23265383
- DHX29: IAGP from ClinVar PMID:23265383
- DICER1: IAGP from ClinVar PMID:25741868
- DIS3L: IAGP from ClinVar; IAGP from ClinVar PMID:23265383
- DLAT: IAGP from ClinVar; IAGP from ClinVar PMID:23265383
- DLL1: IAGP from ClinVar; IAGP from ClinVar PMID:23265383
- DNAH3 (dynein axonemal heavy chain 3): IAGP from ClinVar; IAGP from ClinVar PMID:23265383
- DNAH8: IAGP from ClinVar; IAGP from ClinVar PMID:23265383
- DNAH9: IAGP from ClinVar; IAGP from ClinVar PMID:23265383
- DNAJC6: IAGP from ClinVar PMID:22563501
- DNMT1: disease progression, IEP PMID:24038143
- DPH7: IAGP from ClinVar; IAGP from ClinVar PMID:23265383
- DPPA4: IAGP from ClinVar; IAGP from ClinVar PMID:23265383
- DPYD: IAGP from ClinVar; IAGP from ClinVar PMID:23265383
- DSCAML1: IAGP from ClinVar; IAGP from ClinVar PMID:23265383
- DUSP1: disease progression, IEP PMID:9010448
- DYM: IAGP from ClinVar; IAGP from ClinVar PMID:23265383
- E2F3: IEP PMID:17701752; IEP PMID:25017995 | disease progression, IEP PMID:15184867
- E2F5: IEP PMID:33390186
- EAF2: IEP PMID:12907652
- EEF2: IEP PMID:24589652
- EFCAB6: IAGP from ClinVar; IAGP from ClinVar PMID:23265383
- EGFR: IMP PMID:18467313
- EIF3H: IEP PMID:10362802 | disease progression, IAGP PMID:11733359
- EIF4G3: IAGP from ClinVar; IAGP from ClinVar PMID:23265383
- ELOA2: IAGP from ClinVar PMID:23265383
- ENG: severity, IEP PMID:23262399
- ENO2: IMP PMID:15239127
- ENOX1: IAGP from ClinVar; IAGP from ClinVar PMID:23265383
- ENPP7: IAGP from ClinVar; IAGP from ClinVar PMID:23265383
- ENTPD3: IAGP from ClinVar PMID:23265383
- ENTPD3-AS1: IAGP from ClinVar PMID:23265383
- ENTREP1: IAGP from ClinVar; IAGP from ClinVar PMID:23265383
- EP300: disease progression, IEP PMID:14633682
- EPHB1: susceptibility, IAGP PMID:21603658
- ERBB2: IAGP from ClinVar; IAGP from ClinVar PMID:23265383; IDA PMID:16771730
- ERBB3: IAGP from ClinVar; IAGP from ClinVar PMID:23265383 | disease progression, IEP PMID:17532856
- ERBB4: IEP PMID:17922460
- ERBIN: IAGP from ClinVar; IAGP from ClinVar PMID:23265383
- ERCC2: susceptibility, IAGP PMID:17695467; IAGP PMID:24649009
- ESR1 (estrogen receptor 1): disease progression, IEP PMID:17908481 | severity, IDA PMID:17922863 | susceptibility, IAGP PMID:18006911
- ESR2 (estrogen receptor 2): susceptibility, IAGP PMID:17932344
- EXOC2: IAGP from ClinVar PMID:23265383
- EYA1: IAGP from ClinVar; IAGP from ClinVar PMID:23265383
- EZH2: severity, IEP PMID:17134822
- F2: IAGP from ClinVar; IAGP from ClinVar PMID:23265383
- F5 (coagulation factor V): IAGP from ClinVar; IAGP from ClinVar PMID:23265383
- FABP5: IEP PMID:16489065
- FAM13C: IAGP from ClinVar; IAGP from ClinVar PMID:23265383
- FAS: disease progression, IAGP PMID:17667965 | severity, IEP PMID:18237448
- FAXC: IAGP from ClinVar; IAGP from ClinVar PMID:23265383
- FBH1 (F-box DNA helicase 1): IAGP from ClinVar; IAGP from ClinVar PMID:23265383
- FBN2 (fibrillin 2): IAGP from ClinVar; IAGP from ClinVar PMID:23265383
- FGD1: IEP PMID:19141649
- FGD2: IAGP from ClinVar; IAGP from ClinVar PMID:23265383
- FGF7: IEP PMID:9285567
- FGFR1: disease progression, IEP PMID:24027026
- FGFR2: IEP PMID:11170144; IEP PMID:9285567 | disease progression, IEP PMID:12111699
- FGFR4: disease progression, IAGP PMID:15448004
- FHIT: IAGP PMID:15705877; IAGP PMID:17548701; IDA PMID:11839671
- FLT3: IMP PMID:14977818
- FOXO1: disease progression, IEP PMID:18336616
- FOXO3: IEP PMID:18336616
- FPR1: IAGP from ClinVar; IAGP from ClinVar PMID:23265383
- FREM2: IAGP from ClinVar; IAGP from ClinVar PMID:23265383
- GABRB2: IAGP from ClinVar PMID:23265383
- GABRG1: IAGP from ClinVar; IAGP from ClinVar PMID:23265383
- GAPDHS: IAGP from ClinVar PMID:23265383
- GDF10: IAGP from ClinVar; IAGP from ClinVar PMID:23265383
- GEN1: IAGP from ClinVar PMID:25741868; IAGP from ClinVar PMID:28492532
- GFRA3: IAGP from ClinVar; IAGP from ClinVar PMID:23265383
- GLI1 (GLI family zinc finger 1): IAGP from ClinVar; IAGP from ClinVar PMID:23265383
- GNGT1 (G protein subunit gamma transducin 1): IAGP from ClinVar; IAGP from ClinVar PMID:23265383
- GNPAT: IAGP from ClinVar; IAGP from ClinVar PMID:23265383
- GOLM1: IEP PMID:29181846
- GPHN: IAGP from ClinVar PMID:23265383
- GPR26: IAGP from ClinVar; IAGP from ClinVar PMID:23265383
- GPR55: IAGP from ClinVar; IAGP from ClinVar PMID:23265383
- GPR82: IAGP from ClinVar PMID:23265383
- GRB2: disease progression, IAGP PMID:28930697 | treatment, IDA PMID:17372910
- GRIN1: IAGP from ClinVar; IAGP from ClinVar PMID:23265383
- GRM8: IAGP from ClinVar; IAGP from ClinVar PMID:23265383
- GRP: IEP PMID:30146822
- GRWD1: IAGP from ClinVar; IAGP from ClinVar PMID:23265383
- GSTM1: IAGP PMID:12949934
- GSTP1: IAGP PMID:9111193 | susceptibility, IAGP PMID:17067754
- GSTT1: susceptibility, IAGP PMID:17572208
- GUSB: IAGP from ClinVar; IAGP from ClinVar PMID:23265383
- HEBP2: IAGP from ClinVar; IAGP from ClinVar PMID:23265383
- HHIPL1: IAGP from ClinVar; IAGP from ClinVar PMID:23265383
- HIF1A: IAGP PMID:19106642; IAGP from ClinVar PMID:23265383
- HIF1A-AS3: IAGP from ClinVar PMID:23265383
- HIPK4: IAGP from ClinVar; IAGP from ClinVar PMID:23265383
- HIRA: IAGP from ClinVar; IAGP from ClinVar PMID:23265383
- HLA-DRB1 (major histocompatibility complex, class II, DR beta 1): susceptibility, IAGP PMID:10672954
- HLF: IAGP from ClinVar; IAGP from ClinVar PMID:23265383
- HMCN1: IAGP from ClinVar; IAGP from ClinVar PMID:23265383
- HNRNPK: IEP PMID:19401687
- HOXB13: IAGP from ClinVar PMID:17576681; IAGP from ClinVar PMID:25741868; IEP PMID:15583692
- HPS3: IAGP from ClinVar; IAGP from ClinVar PMID:23265383
- HTR2C: IAGP from ClinVar; IAGP from ClinVar PMID:23265383
- HTR5A: IAGP from ClinVar PMID:23265383
- HTR5A-AS1: IAGP from ClinVar PMID:23265383
- HTRA2: IEP PMID:17207090
- IBTK: IAGP from ClinVar; IAGP from ClinVar PMID:23265383
- ICAM1: IDA PMID:19536890
- IFIH1: IAGP from ClinVar; IAGP from ClinVar PMID:23265383
- IFT43: IAGP from ClinVar; IAGP from ClinVar PMID:23265383
- IGF1R: disease progression, IEP PMID:28972962
- IGF2R: IAGP from ClinVar; IAGP from ClinVar PMID:23265383
- IGFBP3: IAGP PMID:17724372 | severity, IAGP PMID:17668637
- IKBKB: IDA PMID:26435478
- IL16: IAGP PMID:18264096
- IL33: IAGP from ClinVar; IAGP from ClinVar PMID:23265383
- ILK: disease progression, IEP PMID:15704679; IEP PMID:18336616
- IMPG2: IAGP from ClinVar PMID:23265383; IAGP from ClinVar PMID:25741868
- ING4: IAGP from ClinVar; IAGP from ClinVar PMID:23265383
- INHA (inhibin subunit alpha): IEP PMID:9506758
- INMT (indolethylamine N-methyltransferase): IAGP from ClinVar PMID:23265383
- INMT-MINDY4: IAGP from ClinVar PMID:23265383
- INS (insulin): disease progression, IEP PMID:27599544
- INTS3: IAGP from ClinVar; IAGP from ClinVar PMID:23265383
- INTS8: IAGP from ClinVar; IAGP from ClinVar PMID:23265383
- IRGQ: IAGP from ClinVar; IAGP from ClinVar PMID:23265383
- ITGAD: IAGP from ClinVar; IAGP from ClinVar PMID:23265383
- ITGB6: IAGP from ClinVar; IAGP from ClinVar PMID:23265383
- ITIH5: IAGP from ClinVar; IAGP from ClinVar PMID:23265383
- ITPRIPL1: IAGP from ClinVar; IAGP from ClinVar PMID:23265383
- JAK1: severity, IAGP PMID:29121062
- JUP: IDA PMID:15781623 | severity, IEP PMID:10206308
- KAT7: IAGP from ClinVar; IAGP from ClinVar PMID:23265383
- KATNAL2: IAGP from ClinVar PMID:23265383
- KCNF1: IAGP from ClinVar; IAGP from ClinVar PMID:23265383
- KCNJ1: IAGP from ClinVar; IAGP from ClinVar PMID:23265383
- KCNJ4: IAGP from ClinVar; IAGP from ClinVar PMID:23265383
- KCNN3 (potassium calcium-activated channel subfamily N member 3): IAGP from ClinVar; IAGP from ClinVar PMID:23265383
- KCNQ3: IAGP from ClinVar; IAGP from ClinVar PMID:23265383
- KCNQ5: IAGP from ClinVar PMID:23265383; IAGP from ClinVar PMID:28492532
- KDM3A (lysine demethylase 3A): IEP PMID:20127736; IEP PMID:22120715
- KDM4A: IEP PMID:22120715
- KDM4B: IEP PMID:22120715
- KDM4C: severity, IEP PMID:20127736
- KDM5A: IEP PMID:24200674
- KDM5B: severity, IEP PMID:18048344
- KDM6A (lysine demethylase 6A): IAGP from ClinVar; IAGP from ClinVar PMID:23265383; IEP PMID:24200674
- KDR: IAGP from ClinVar; IAGP from ClinVar PMID:23265383
- KIAA1755 (KIAA1755): IAGP from ClinVar; IAGP from ClinVar PMID:23265383
- KIF12: IAGP from ClinVar; IAGP from ClinVar PMID:23265383
- KIF16B: IAGP from ClinVar; IAGP from ClinVar PMID:23265383
- KIF5A: IAGP from ClinVar PMID:23265383; IAGP PMID:23265383; IAGP from ClinVar PMID:28492532
- KIR2DL3: IAGP from ClinVar; IAGP from ClinVar PMID:23265383
- KIR3DL1: IAGP from ClinVar; IAGP from ClinVar PMID:23265383
- KLF6: IAGP from OMIM; IAGP PMID:11752579
- KLHL20 (kelch like family member 20): IAGP from ClinVar; IAGP from ClinVar PMID:23265383
- KLK10: susceptibility, IAGP PMID:11920956
- KLK13: IEP PMID:12970725
- KLK4: IDA PMID:12370833; IEP PMID:17545602
- KLK6: IEP PMID:12970725
- KMT2A: IEP PMID:24200674
- KMT2B: IEP PMID:24200674
- KMT2C (lysine methyltransferase 2C): IEP PMID:24200674
- KMT2D: IEP PMID:24200674
- KMT2E: IEP PMID:24200674
- KMT5A: IAGP from ClinVar; IAGP from ClinVar PMID:23265383
- KRT1: IAGP from ClinVar; IAGP from ClinVar PMID:23265383
- KRT33A: IAGP from ClinVar; IAGP from ClinVar PMID:23265383
- KRT9: IAGP from ClinVar; IAGP from ClinVar PMID:23265383
- LAMA5: IAGP from ClinVar; IAGP from ClinVar PMID:23265383
- LARP1B: IAGP from ClinVar; IAGP from ClinVar PMID:23265383
- LEF1: IEP PMID:27067790
- LIG4: treatment, IAGP PMID:16638864
- LINC01595: severity, IAGP PMID:19914098
- LMAN1L: IAGP from ClinVar; IAGP from ClinVar PMID:23265383
- LOC101928034: IAGP from ClinVar PMID:23265383
- LOC108021846: IAGP from ClinVar PMID:23265383
- LOC121366038: IAGP from ClinVar PMID:23265383
- LOC122757966: IAGP from ClinVar PMID:23265383
- LOC126653361: IAGP from ClinVar PMID:23265383
- LOC126806658: IAGP from ClinVar PMID:23265383
- LOC126861022: IAGP from ClinVar PMID:23265383
- LOC126862505: IAGP from ClinVar PMID:23265383
- LOC126862945: IAGP from ClinVar PMID:23265383
- LOC126863302: IAGP from ClinVar PMID:23265383
- LOC129936904: IAGP from ClinVar PMID:23265383
- LOC130005185: IAGP from ClinVar PMID:23265383
- LONP2: IAGP from ClinVar; IAGP from ClinVar PMID:23265383
- LRP1B: IAGP from ClinVar; IAGP from ClinVar PMID:23265383
- LRP6 (LDL receptor related protein 6): IAGP from ClinVar; IAGP from ClinVar PMID:23265383
- LRPAP1: IAGP from ClinVar; IAGP from ClinVar PMID:23265383
- LRRC37A3: IAGP from ClinVar; IAGP from ClinVar PMID:23265383
- LZTR1: IAGP from ClinVar PMID:24362817
- MACF1: IAGP from ClinVar; IAGP from ClinVar PMID:23265383
- MAD1L1: IAGP from OMIM
- MAGI2: IAGP from ClinVar; IAGP from ClinVar PMID:23265383
- MAMDC2: IAGP from ClinVar; IAGP from ClinVar PMID:23265383
- MAML1: IAGP from ClinVar; IAGP from ClinVar PMID:23265383
- MAP2K5: IEP PMID:12618764
- MAP2K7: HEP PMID:32601196
